O-arachidonoyl ethanolamine
Homo sapiens, Probes & Drugs

Targets (8):
- ALDH1A1 (aldehyde dehydrogenase 1 family member A1): biochemical pActivity 5.5
- CNR1 (cannabinoid receptor 1): biochemical pActivity 6.04
- FFP: biochemical pActivity 4.5
- FTL (ferritin light chain): biochemical pActivity 4.65
- GPR55 (G protein-coupled receptor 55): agonist; biochemical pActivity 7.92
- MAPT (microtubule associated protein tau): biochemical pActivity 4.4
- RORC (RAR related orphan receptor C): biochemical pActivity 4.6
- THRB (thyroid hormone receptor beta): biochemical pActivity 4.15
